Organism: Homo sapiens
Source: Enrichr library PFOCR Pathways 2023
Set type: genes read from a pathway figure of a published paper
Resource: https://pfocr.wikipathways.org/

Genes (21):
JAG1 TMED7 HNRNPU SKP1 CAND1 IARS1 SEC13 RPS3 GLUL RPL4 CCT2 CTNNB1 RPL12 MAPK3 CLDN1 EIF3B CACYBP GARS1 RPS11 SKIC8 EEF2

Gene list: PMC6072433 F4
Study: PMC6072433
